# cytoskeletal matrix organization at active zone

Organism: Sus scrofa
Source: Gene Ontology annotations
Aspect: biological process
Evidence codes: IEA electronic annotation

The assembly and arrangement of cytomatrix proteins to form complexes in the cell cortex beneath the active zone, i.e. just beneath the presynaptic plasma membrane.

Genes annotated directly (1):
- NLGN1 (neuroligin 1): involved in, IEA

Identifier: GO:0048789
Synonyms: cytoskeletal matrix organisation at active zone
Parent terms: is a cortical cytoskeleton organization
